microRNA set: delayed rectifier potassium channel activity (GO:0005251)
Species: Homo sapiens
Database: miEAA, GO Annotations indirect mature

microRNAs (334):
hsa-miR-5787 hsa-miR-4426 hsa-miR-7843-5p hsa-miR-196a-3p hsa-miR-6825-5p hsa-miR-5693 hsa-miR-548c-3p hsa-miR-7155-5p hsa-miR-4295 hsa-miR-302e hsa-miR-1205 hsa-miR-6799-5p hsa-miR-4446-3p hsa-miR-7515 hsa-miR-663b hsa-miR-3922-3p hsa-miR-520g-3p hsa-miR-143-5p hsa-miR-6765-3p hsa-miR-92a-2-5p hsa-miR-4472 hsa-miR-603 hsa-miR-6130 hsa-miR-5580-3p hsa-let-7i-3p
hsa-miR-1275 hsa-miR-541-5p hsa-miR-6753-5p hsa-miR-4281 hsa-miR-106b-5p hsa-miR-4673 hsa-miR-6811-3p hsa-miR-6835-5p hsa-miR-661 hsa-miR-3176 hsa-miR-526b-3p hsa-miR-20a-5p hsa-miR-6851-5p hsa-miR-136-5p hsa-miR-4418 hsa-miR-6776-5p hsa-miR-3941 hsa-miR-6880-5p hsa-miR-5589-3p hsa-miR-301a-3p hsa-miR-373-3p hsa-miR-6134 hsa-miR-130a-3p hsa-miR-3135b hsa-miR-4757-5p
hsa-miR-4469 hsa-miR-7847-3p hsa-miR-328-3p hsa-miR-548ah-5p hsa-miR-488-3p hsa-miR-3666 hsa-miR-505-3p hsa-miR-25-3p hsa-miR-296-3p hsa-miR-149-3p hsa-miR-6818-5p hsa-miR-329-3p hsa-miR-1226-3p hsa-miR-363-3p hsa-miR-4473 hsa-miR-3936 hsa-miR-361-3p hsa-miR-4517 hsa-miR-5010-5p hsa-miR-3153 hsa-miR-4492 hsa-miR-4510 hsa-miR-4793-5p hsa-miR-6890-5p hsa-miR-4498
hsa-miR-6129 hsa-miR-339-5p hsa-miR-4632-5p hsa-miR-4731-5p hsa-miR-548t-5p hsa-miR-6814-5p hsa-miR-504-3p hsa-miR-520a-3p hsa-miR-92b-3p hsa-miR-4423-5p hsa-miR-4756-5p hsa-miR-153-5p hsa-miR-6505-5p hsa-miR-34a-5p hsa-miR-32-5p hsa-miR-612 hsa-miR-3145-5p hsa-miR-335-5p hsa-miR-7704 hsa-miR-3120-5p hsa-miR-6739-5p hsa-miR-200c-5p hsa-miR-6728-3p hsa-miR-133a-3p hsa-miR-3924
hsa-miR-125b-5p hsa-miR-5695 hsa-miR-6888-3p hsa-miR-6715b-5p hsa-miR-509-3-5p hsa-miR-520f-3p hsa-miR-5011-5p hsa-miR-7151-3p hsa-miR-1286 hsa-miR-4433a-5p hsa-miR-5692b hsa-miR-6864-5p hsa-miR-3622a-3p hsa-miR-24-3p hsa-miR-4516 hsa-miR-5589-5p hsa-miR-5583-3p hsa-miR-302a-3p hsa-miR-6133 hsa-miR-3179 hsa-miR-6742-3p hsa-miR-520a-5p hsa-miR-16-5p hsa-miR-4749-3p hsa-miR-1911-3p
hsa-miR-6867-5p hsa-miR-7106-5p hsa-miR-1247-3p hsa-miR-6516-5p hsa-miR-124-3p hsa-miR-6751-5p hsa-miR-514a-3p hsa-miR-1288-3p hsa-miR-193b-5p hsa-miR-5703 hsa-miR-708-5p hsa-miR-127-3p hsa-miR-574-5p hsa-miR-7108-3p hsa-miR-520c-3p hsa-miR-6514-3p hsa-miR-302d-3p hsa-miR-122-5p hsa-miR-519b-3p hsa-miR-4430 hsa-miR-1249-5p hsa-miR-548aa hsa-miR-625-5p hsa-miR-1343-3p hsa-miR-582-5p
hsa-miR-7977 hsa-miR-6730-5p hsa-miR-7974 hsa-miR-4284 hsa-miR-4668-5p hsa-miR-4525 hsa-miR-493-3p hsa-miR-7-5p hsa-miR-512-3p hsa-miR-6776-3p hsa-miR-4436b-3p hsa-miR-26b-5p hsa-miR-133b hsa-miR-3183 hsa-miR-6879-5p hsa-miR-214-5p hsa-miR-6735-5p hsa-miR-369-3p hsa-miR-4747-3p hsa-miR-4707-3p hsa-miR-17-5p hsa-miR-6878-3p hsa-miR-4647 hsa-miR-3677-5p hsa-miR-377-3p
hsa-miR-6127 hsa-miR-509-5p hsa-miR-4728-5p hsa-miR-4645-5p hsa-miR-4267 hsa-miR-520e-3p hsa-miR-106a-5p hsa-miR-6825-3p hsa-miR-6832-3p hsa-miR-6733-5p hsa-miR-744-3p hsa-miR-6769b-3p hsa-miR-2467-3p hsa-miR-6892-3p hsa-miR-1-3p hsa-miR-302c-3p hsa-miR-20b-5p hsa-miR-520h hsa-miR-6759-3p hsa-miR-6085 hsa-miR-4662b hsa-miR-374b-5p hsa-miR-519c-3p hsa-miR-147a hsa-miR-548az-5p
hsa-miR-873-5p hsa-miR-4447 hsa-miR-4257 hsa-miR-520d-3p hsa-miR-1285-3p hsa-let-7a-2-3p hsa-miR-103a-3p hsa-miR-519a-3p hsa-miR-6883-5p hsa-miR-1305 hsa-miR-5681a hsa-miR-4768-3p hsa-miR-6086 hsa-miR-765 hsa-miR-6803-5p hsa-let-7b-5p hsa-miR-129-1-3p hsa-miR-6744-3p hsa-miR-93-5p hsa-miR-4687-5p hsa-miR-7-1-3p hsa-miR-6842-5p hsa-miR-6847-3p hsa-miR-4269 hsa-miR-7850-5p
hsa-miR-367-3p hsa-miR-5189-5p hsa-miR-6736-3p hsa-miR-367-5p hsa-miR-8485 hsa-miR-374a-5p hsa-miR-627-3p hsa-miR-454-3p hsa-miR-4743-3p hsa-miR-4723-3p hsa-miR-4796-3p hsa-miR-377-5p hsa-miR-3609 hsa-miR-3682-5p hsa-miR-642a-5p hsa-miR-28-5p hsa-miR-6871-5p hsa-miR-3613-3p hsa-miR-4743-5p hsa-miR-570-3p hsa-miR-939-3p hsa-miR-548ap-3p hsa-miR-1321 hsa-miR-4722-5p hsa-miR-5001-5p
hsa-miR-6807-5p hsa-miR-101-3p hsa-miR-192-5p hsa-miR-6855-5p hsa-miR-7113-3p hsa-miR-302a-5p hsa-miR-6501-5p hsa-miR-215-5p hsa-miR-2681-3p hsa-miR-7110-5p hsa-miR-665 hsa-miR-372-3p hsa-miR-525-5p hsa-miR-6069 hsa-miR-520b-3p hsa-miR-1292-3p hsa-miR-3187-5p hsa-miR-6870-5p hsa-miR-4434 hsa-miR-7111-5p hsa-miR-3170 hsa-miR-6860 hsa-miR-4801 hsa-miR-6752-5p hsa-miR-3689d
hsa-miR-210-3p hsa-miR-762 hsa-miR-4723-5p hsa-miR-1267 hsa-miR-4789-5p hsa-miR-4739 hsa-miR-1233-3p hsa-miR-582-3p hsa-miR-3139 hsa-miR-552-5p hsa-miR-362-3p hsa-miR-6783-3p hsa-miR-1250-3p hsa-miR-7110-3p hsa-miR-4731-3p hsa-miR-130b-3p hsa-miR-550a-3p hsa-miR-302b-3p hsa-miR-4433b-3p hsa-miR-301b-3p hsa-miR-3652 hsa-miR-6499-3p hsa-miR-615-5p hsa-let-7g-3p hsa-miR-1253
hsa-miR-92a-3p hsa-miR-5698 hsa-miR-4438 hsa-miR-548t-3p hsa-miR-6840-3p hsa-miR-4778-5p hsa-miR-129-2-3p hsa-miR-1277-5p hsa-miR-5692c hsa-miR-7108-5p hsa-miR-4290 hsa-miR-3117-5p hsa-miR-4696 hsa-miR-4639-5p hsa-miR-766-5p hsa-miR-6797-5p hsa-miR-4789-3p hsa-miR-625-3p hsa-miR-7-2-3p hsa-miR-190a-3p hsa-miR-455-3p hsa-miR-4665-5p hsa-miR-874-5p hsa-miR-519d-3p hsa-miR-6845-3p
hsa-miR-508-5p hsa-miR-4448 hsa-miR-637 hsa-miR-514b-3p hsa-miR-2276-5p hsa-miR-324-5p hsa-miR-4505 hsa-miR-6785-5p hsa-miR-3622b-3p
